Organism: Homo sapiens
Source: Human Phenotype Ontology gene annotations

Genes with this phenotype in their diseases (1):
- STS (steroid sulfatase): Syndromic recessive X-linked ichthyosis (ORPHA:281090, occasional)

Further genes annotated to more specific terms (287):
GTF2H5, PIEZO2, ATP6V1E1, EP300, LRBA, SMC3, PDGFRA, ARF1, SRC, ATM, TPRKB, COL18A1, TP53, TNXB, LIMK1, GON7, SDHC, SKI, GLIS3, CYBB, ZNF699, MC1R, ACD, FLNA, PRKAR1A,
DNM2, SDHA, LAMB3, NEK9, PLEC, CAVIN1, SH2B1, PTBP1, BUB1, TGFB3, PPP2R3C, PEX16, IRF1, NCF4, CDK4, CDKN2A, KLF6, ITPR3, ARID1B, BCR, CEP57, PEX10, KRAS, STK11, PRDM16,
MMP23B, DEF6, SMAD4, BCL10, BUB3, MSH2, ERMARD, KCNAB2, IFIH1, RYR1, FAT4, RAD54B, MSH3, FOXP3, CBLIF, TGFBR2, PEX14, EIF4H, IL1B, AXIN2, PEX13, TCF4, FKBP6, DCC, BAZ1B,
FBXO22, SYK, TBX3, ARFGEF2, EFEMP1, CARD8, OSGEP, DHCR7, CASP10, BRD4, SERPINA1, CISD2, CTLA4, MGMT, DLC1, IPO8, BAP1, ITGA6, EXT2, SPEN, TREX1, MTM1, STX1A, PIK3CA, COL5A2,
APC, GLRB, ITGB4, SDHB, NFIX, MTMR14, HSPG2, SERPINH1, SLC6A11, WDR73, EPCAM, PTCH1, NCF1, ERBB2, POT1, PPP2R5C, RPS20, NIPBL, COL14A1, LUZP1, PMS2, PDPN, MYF6, CDKN2B, NFKB2,
ATP7A, PDE11A, SKIC2, RTL1, MAP1B, TRAF3, LRRC7, GPHN, CYBA, ELN, MAPK1, BRCA2, RIPK1, GALE, PDGFRL, BIN1, FBLN5, PTPRJ, DNAJC30, MEG3, HDAC8, ADAMTS2, PLA2G4A, DLK1, IL1RN,
HDAC4, MUTYH, PEX11B, TLR2, MLH1, UBE4B, ELF4, LBR, WDR4, KIT, TFAP2A, FEM1B, PRKCZ, VPS37D, HNF1B, GTF2IRD1, SLC6A1, PEX5, SKIC3, TMTC3, BLM, NAA10, PPP2R5D, METTL27, NFKB1,
BUD23, LTBP4, ADAMTSL2, KANSL1, FLCN, LTBP1, LAMA3, PLA2G2A, FGFR3, POLD1, IGHG2, PTPN12, NCF2, DYRK1A, MSH6, PEX26, RNF43, FAS, CYBC1, SLC6A5, PMS1, PEX1, GTF2I, COL5A1, RFC2,
GTF2IRD2, PEX19, AIRE, C1R, AURKA, FASLG, VAC14, PYCR1, TERT, PEX2, TP53RK, CRKL, SYT2, CASZ1, CCND1, TRIP13, FGFR2, CHST14, TRAF7, CDH1, DHODH, CAMTA1, PEX12, GLRA1, RAD21,
TBL2, TERF2IP, WFS1, ZEB2, MITF, AAGAB, CCBE1, NRAS, LAGE3, MED12, BRAF, BCOR, ADAMTS3, BAX, CHD8, MCC, LAMC2, FLI1, BUB1B, CTNNB1, MLH3, PAK2, MAU2, EFEMP2, ZFX,
STAT3, CLIP2, SMC1A, BMPR1A, TMEM270, SEMA4A, NPAT, HRAS, ENG, FOCAD, COL1A1, ZBTB7A, PORCN, SLC2A10, MYH11, ATAD1, YRDC, PEX6, RAB32, NUP107, ALDH18A1, MAP3K7, AKT1, MDM2, NPHS1,
RERE, PEX3, CHEK2, POLE, FIG4, FGF4, NEFH, GABRD, NEDD4L, IGKC, NUP133, ABCC2

Phenotype: Abnormal stomach morphology
An abnormality of the stomach.
Identifier: HP:0002577
Synonyms: Abnormality of the stomach
Parent terms: is a Abnormal gastrointestinal tract morphology
Child terms with annotated genes: Hiatus hernia (39); Abnormal gastric mucosa morphology (49); Abnormality of the pylorus (118); Absence of intrinsic factor (1); Neoplasm of the stomach (85); Gastric varix (3); Malposition of the stomach (1); Gastric diverticulum (2)
